layer 5 of RSC
Mus musculus, Enrichr library Allen Brain Atlas

Set type: genes expressed above or below the brain average in a brain structure
Resource: http://www.brain-map.org/

Up-regulated or higher (301):
6430548M08Rik, Abhd14b, Abra, Abtb1, Acot12, Actg2, Adam10, Adam12, Adam17, Adamts9, Adck5, Agbl1, Aggf1, Agpat2, Aldh1b1, Ammecr1l, Ankle2, Ankrd17, Arfip2, Arhgap25, Arhgap26, Arhgap32, Arhgap4, Arhgef16, Arl1,
Arnt, Arx, Ash1l, Atp1a1, Atp8b2, B3galt2, Baiap2l2, Bdh2, Bhlha9, Blnk, Bmal1, Bmp3, Bnip3l, C10ORF35, C8ORF34, Casz1, Ccdc27, Ccdc86, Cckbr, Ccl4, Ccn1, Ccn2, Cd1d1, Cd34, Cd6,
Cdc25c, Cdh18, Cdh20, Cdk2, Cdrt4, Cercam, Chd2, Chl1, Chmp1a, Chsy3, Cldn9, Clstn2, Cnot7, Cntn3, Col5a1, Cox4i2, Crnkl1, Crx, Crygc, Cryzl1, Cst6, Ctnnb1, Cuzd1, Ddx19a, Ddx42,
Dhrs1, Dkk3, Dll4, Dlx3, Dnajb8, Dok5, Dvl1, E2f1, E2f8, Efcab7, Efhd2, Efna1, Eif2ak4, Ephb6, Ergic1, Erf, Eya4, Fbln2, Fbxl16, FCGR1A, Ferd3l, Fgf1, Fgf4, Fhip1b, Flrt1,
Flt3l, Gdf7, Glb1l2, Gmpr2, Gng12, Gosr1, Gpank1, Gpd2, Gpi1, Grk3, Grm3, Gxylt2, Hdac4, Hdhd5, Hdlbp, Helb, Hic1, Hoxa5, Hoxc10, Hp1bp3, Hrh1, Hs3st2, Hsd17b6, Ier5, Ifrd2,
Ift54, Igdcc3, Igsf21, Il20rb, Insm2, Itgb7, Kdm1a, Khdrbs2, Khdrbs3, Kif23, Klc3, Klf5, LOC102723545, Lrrc25, Lrrc8b, Macrod2, Map3k11, Map3k5, Mapk10, Mcm7, Mdp1, Med1, Med12, Memo1, Mfsd2b,
Mmp16, Mmp17, Mphosph6, Myh11, Myl4, Myo9b, Ncaph2, Ndst1, Net1, Nfix, Nfya, Noazfp, Nr3c1, Nr3c2, Nr4a1, Nras, Nsmce4a, Nudcd3, Nudt4, Olfm1, Or2t1, Or5ar1, Or6a2, Or6f1, Osbpl10,
Osbpl11, Ovch2, P2ry6, Pabpn1l, Pacs1, Pak5, Papola, Pbrm1, Pcdha12, Pcna, Pde1a, Pdlim1, Per1, Pex12, Phc1, Picalm, Pik3r1, Pip5k1c, Pitx2, Pitx3, Pknox2, Pla2g3, Pla2g5, Plekhm1, Pnrc2,
Polr2c, Polr3c, Pop4, Pou2f2, Pou5f2, Ppid, Ppp1r17, Ppwd1, Prg2, Prkag2, Prkcz, Prkrip1, Prpf38a, Psd3, Pth1r, Ptpn18, Pxdn, Rab11fip4, Rab20, Rab26, Ranbp10, Rbl1, Rbm14, Rbm6, Rell1,
Rims2, Rnf130, Rpgrip1, Rph3al, Rprm, Rxfp1, Samd7, Satb1, Sdk2, Serpinb13, Sh3bp5l, Sh3gl3, Sirpa, Slamf6, Slc1a2, Slc1a5, Slc30a7, Slc35a1, Slc35b1, Slc4a10, Slc60a1, Slc8a1, Snai1, Sp4, Spib,
Add1, Stx1a, Sun1, Synj2, Sytl2, Taf9, Tanc2, Tatdn2, Tbc1d24, Tent2, Tex264, Thbs4, Thra, Timm8b, Tle3, Tle4, Tmbim4, Tmem236, Tmod4, Tnfaip2, Tnni3k, Top2b, Trafd1, Trak2, Trhde,
Trib1, Trim59, Trpc4ap, Tslp, Tut1, Ube2i, Ubxn2b, Ulk3, Uncx, Ushbp1, Vkorc1l1, Vps26a, Vps37b, Vps72, Wdr4, Wdsub1, Xab2, Xkr7, Xrcc3, Ykt6, Ywhab, Zc3h14, Zfp641, Zfp827, Zmiz2,
ZNF729

Down-regulated or lower (300):
Abhd4, Acadsb, Actr5, Adam28, Adat1, Agrn, Agtrap, AIM1, Akap8, Amacr, Angel2, Ankdd1b, Armcx6, Aspm, Atp11c, Axin1, B4galnt2, Bbox1, Bcl2l12, Bcl6b, Bcs1l, Bet1, Bmpr1b, Bmx, C10ORF11,
C14ORF169, C14ORF39, C15ORF26, C16ORF52, C16ORF54, C16ORF72, C1ORF100, C20ORF196, C8ORF58, Calr3, Ccdc89, Cdc50b, Cdca4, Cdkal1, Cdr2, Cep120, Cep164, Chaf1a, Chek2, Chst3, Chst7, Cib1, Clec10a, Clrn3, Col6a6,
Col9a1, Col9a2, Copb2, Coq7, Creb3l1, Cst8, Ctnnal1, Ctns, Cyp1b1, CYP2C18, Cyp2e1, Ddx52, Ddx60, Decr1, Dhrs13, Dnajb4, Dnajc19, Dnm2, Dpm3, Dscc1, Dtd1, Dtwd2, Ehd2, Eif2b3, Elof1,
Eml3, Enpp4, Entpd2, Eri1, Erp27, Fabp5, Fah, Fam185a, Fbxo5, Fermt3, Fig4, Fmnl3, Fpgs, Ftmt, Gch1, Gemin5, Gkap1, Glo1, Gng7, Gpc5, Gpr160, Gpr22, Grb10, Gstcd, Gstm2,
Hck, Hddc2, Hdx, Hephl1, Hexim2, Hyal3, Ift122, Ift52, Igbp1, Ino80d, Ints2, Iscu, Isoc1, Itpkb, Izumo1r, Jag1, Jkamp, Kntc1, Krt13, Kti12, Lancl3, Lars2, Ldlr, Limk1, Liph,
Lipi, Lmod2, LOC101929327, LOC101929469, Lrrc27, Lrrc49, Lrrc61, Lrrc8c, Mael, Ebf3, Mcm8, Megf11, Meox2, Mepce, Metap1, Mettl21a, Mip, Mmp15, Mmp7, Mpnd, Mrgpre, Mrpl19, Msh5, Msl1, Mycbpap,
Myl9, Mylk, Mylk4, Nanos3, Napepld, NAT6, Nbas, Ncf4, Nfatc2, Nhsl1, Nid2, Nos2, Notch4, Noto, Nsun4, Oc90, Olig3, Or11h6, OR13C8, Or2ag1, Or52h1, OR7C1, Ostc, Pak2, Pals1,
Panx3, Pappa2, Paqr5, Patl2, Pax2, Pcsk4, Pdcd2l, Pde3a, Pde6h, Pdgfrl, Pdk4, Pik3r4, Pikfyve, Pkd2l2, Pkp4, Pla1a, Pla2g4c, Pld5, Plekhm3, Plpp4, Pmel, Pnp, Pnpla5, Polr2b, Polr3e,
Ppih, Ppp4c, Ppy, Prdm14, Prpsap2, Prss41, Prss42, Psmg2, Ptbp2, Pym1, Rasa4, Rasip1, Reg3g, Renbp, Ric8b, Rlbp1, Rnf7, Rpp30, Rtn4ip1, Rtp1, Samd4, Scn10a, Scpep1, Sft2d2, Sgce,
She, Sigirr, Slamf7, Slc25a25, Slc35a3, Slc5a8, Lat2, Snrnp48, Xdh, Sox15, Spata22, Spats2, Spo11, Spr, Srd5a3, St18, Styxl1, SULT1C3, Supv3l1, Tapbp, TAS2R16, TAS2R40, Tbc1d10c, Tbc1d12, Tcea3,
Tfpi, Tgds, Tgif2, Thumpd1, Timm23, Timp3, Tll2, Tmem106c, Tmem176a, Tmem186, Tmem207, Tmem231, Tmem53, Tmem67, Tmem79, Tmf1, Tnfrsf13c, Top3a, Trarg1, Trip11, Trnt1, Trp53i13, Trpm3, Trpm5, Ttll12,
Ube2v2, Ublcp1, Upk3b, Usp39, Vars1, Vasp, Veph1, Vps50, Vsig10, Vsig8, Wdr55, Zbtb25, Zbtb5, Zfand2a, Zfand2b, Zfhx3, Zfp202, Zfp30, Zfp462, Zfp521, Zfp82, Zhx3, ZNF627, Zp3, Zswim2
